Absent vertebral body mineralization
Homo sapiens, Human Phenotype Ontology gene annotations

A lack of bone mineralization of the vertebral bodies.

Identifier: HP:0004605
Parent terms: is a Absent or minimally ossified vertebral bodies

Genes with this phenotype in their diseases (1):
- COL2A1 (collagen type II alpha 1 chain): achondrogenesis type II (OMIM:200610); Achondrogenesis type 2 (ORPHA:93296, frequent)
